# GO0042994 cytoplasmic sequestering of transcription factor

Organism: Homo sapiens
Source: miEAA, miRWalk GO mature

microRNAs (30):
- hsa-let-7b-5p
- hsa-miR-106b-5p
- hsa-miR-15b-5p
- hsa-miR-17-5p
- hsa-miR-18a-5p
- hsa-miR-192-5p
- hsa-miR-200a-3p
- hsa-miR-21-5p
- hsa-miR-215-5p
- hsa-miR-24-3p
- hsa-miR-26b-5p
- hsa-miR-30c-5p
- hsa-miR-30e-3p
- hsa-miR-320a-3p
- hsa-miR-324-5p
- hsa-miR-330-3p
- hsa-miR-335-5p
- hsa-miR-375-3p
- hsa-miR-378a-3p
- hsa-miR-378a-5p
- hsa-miR-484
- hsa-miR-615-3p
- hsa-miR-7-5p
- hsa-miR-769-3p
- hsa-miR-877-5p
- hsa-miR-92a-3p
- hsa-miR-92b-3p
- hsa-miR-93-3p
- hsa-miR-93-5p
- hsa-miR-935
